# MITF (melanocyte inducing transcription factor)

Organism: Homo sapiens
Source: ChEA3 tissue library, pancreas
Content: genes co-expressed with the factor in samples of this tissue

Co-expressed genes (300):
STOM, PROS1, SNAP23, BMP6, UXS1, MMD, ARHGAP18, MCTP1, HBQ1, SKAP2, ELOVL7, ARHGAP6, GIPC3, RAP1B, ANKRD55, ACER2, STX7, H3C10, PDE5A, CLEC1B, GP1BA, SPX, PF4, MORC1, RAB37,
GNG8, PCYT1B, GP9, SH3BGRL, TREML1, MED12L, ITGA2B, LY6G6F, ANGPT1, SH3BGRL2, RGS10, F13A1, PPBPP2, SAMD14, CD226, ANO6, RAB31, FRMD3, PLEKHA8P1, SUSD3, PTCRA, GFI1B, CABP5, EGF, LANCL3,
P2RY12, APLF, WDR44, CORO1C, GRAP2, DAPP1, STON1-GTF2A1L, GGTA1P, EIF2AK1, MPIG6B, MPP1, RGS18, NEXN, RP11-1180F24.1, BARD1, PPBP, CXCR2P1, LIMS1, PKHD1L1, NRGN, PGRMC1, SLFN14, AKAP19, PSTPIP2, RP11-17M15.2,
CMTM5, RP3-370M22.8, DYTN, KIF2A, ACRBP, STON2, RAB8A, RGS6, LGALS12, ACCSL, RRM2P3, SAXO6, GP1BB, TUBB1, CCL5, ARMC3, H2BC9, AP1S2, PIP4K2A, GASK1A, SIAH2, NAT8B, CD40LG, FCER1G, MFAP3L,
PADI4, CALM3, XK, EHD3, ITGB3, CTSW, TRBV28, MAX, PRKAR2B, RP11-142C4.5, AVPR1A, CAVIN2, ARHGAP10, H2AC6, NFE2, SEMA4D, GCSAML, COL24A1, BEND2, CD96, ALOX12, TAL1, LY6G6E, PTPN12, MCEMP1,
GMPR, DAB2, TUBA8, VEPH1, PRKCB, PTGS1, H2BC7, GP5, UBE2Q2, SEPTIN6, EFHC2, BIN2, BMP2K, SNN, ANO2, MPL, IQGAP2, XXBAC-BPG32J3.20, DDX11L9, LGALSL, SLC9A9, PRKG1, PTP4A2P2, MEF2C, RBPMS2,
TLK1, NT5C3A, CEP70, MBNL1, LSMEM1, CNST, BCL2A1, ZNF438, TRIM58, MARCHF2, ANKDD1B, ST8SIA6, ABCC4, GNG11, MAP3K7CL, MTPN, CLEC2L, WIPF1, OST4, MBTD1, AKR1C5P, YPEL5, NAP1L1, BUD13P1, PVALB,
SBSPON, GLCE, TMEM140, CCDC175, SCLT1, CMTM2, RP11-142C4.4, FAXDC2, H2BC17, RUFY1, ZCCHC17, RASA3, GPR55, PGBD4P1, TBC1D31, ADGRE1, KLHDC1, RNY4P13, BTK, METTL21EP, TM6SF1, HPSE, GRK5, KIF28P, RHAG,
H1-6, E2F6P4, TNNC2, CA2, POC1B, RP11-487E1.2, RP11-748H22.1, GLYATL1P1, VAMP7, SPANXN4, NT5M, TRBV7-4, PF4V1, FAM30B, VCL, CD36, TLN1, OR2W3, TMOD3, STK26, CFAP161, SUSD1, CTD-3092A11.3, ZNF367, QTMAN,
DNM3, P2RX1, TGFB1, MTURN, ASS1P1, TTC33, MCUR1, BNIP2, TEC, PDCD10, ERBIN, ENKUR, GAB3, FLI1, BANK1, STX11, SELP, GP6, AKIRIN2, MYL4, WDR1, TRPC6, SEPTIN7, CLK3P2, MORC3,
IRAK3, CST7, PMS2P6, DCP2, DDX11L10, ETFA, MYL12A, FYB1, ANKRD28, TREML3P, ARHGDIB, PLEK, ABLIM3, SMIM10, XXBAC-BPG541D20.6, NLRC4, PZP2P, SLCO4C1, XXBAC-BCX360G3.2, XXBAC-BPG554J19.2, TRBV7-5, PRKCQ, AP000705.8, PLXDC2, PAIP2,
OR2R1P, SCGB1C2, FRMD4B, SPDYC, GPC5, AC004076.9, RNASE2, CELF2, CLEC4D, TRPC2, PTPRJ, RHOBTB1, JAK2, TRGV7, ADD3, ADAMTS6, TLR5, RSU1, CAPN11, DOK6, TRIM40, OSBP2, TMSB4XP1, LYN, CD69
